decreased percent body lean mass/body weight
Rattus norvegicus, Rat Genome Database, Mammalian Phenotype annotations

reduction in the amount of lean body mass expressed as a percentage of total body weight

Identifier: MP:0014997
Synonyms: reduced percent body lean mass/body weight
Parent terms: is a decreased lean body mass; is a abnormal percent body lean mass/body weight

Genes whose perturbation gives this phenotype (1):
- Ghrh (growth hormone releasing hormone): PMID:40474491
